Gene list: Diabetes Insipidus
Species: Homo sapiens
Database: Enrichr library DisGeNET
Set type: genes associated with a disease
Resource: https://www.disgenet.org

Genes (24):
- LEPR (leptin receptor)
- SIRT1 (sirtuin 1)
- APP (amyloid beta precursor protein)
- GLB1 (galactosidase beta 1)
- TP53 (tumor protein p53)
- KCNJ5 (potassium inwardly rectifying channel subfamily J member 5)
- AVPR2 (arginine vasopressin receptor 2)
- PGR (progesterone receptor)
- ALMS1 (ALMS1 centrosome and basal body associated protein)
- OXT (oxytocin/neurophysin I prepropeptide)
- HESX1 (HESX homeobox 1)
- MATN4 (matrilin 4)
- FGFR1 (fibroblast growth factor receptor 1)
- POMC (proopiomelanocortin)
- AQP2 (aquaporin 2)
- CISD2 (CDGSH iron sulfur domain 2)
- ERBB2 (erb-b2 receptor tyrosine kinase 2)
- HAS2 (hyaluronan synthase 2)
- UBB (ubiquitin B)
- AVP (arginine vasopressin)
- SIX3 (SIX homeobox 3)
- PCSK1 (proprotein convertase subtilisin/kexin type 1)
- ARNT2 (aryl hydrocarbon receptor nuclear translocator 2)
- WFS1 (wolframin ER transmembrane glycoprotein)
